GO term: cellular response to forskolin
Species: Macaca mulatta
Database: Gene Ontology annotations
Description: Any process that results in a change in state or activity of a cell (in terms of movement, secretion, enzyme production, gene expression, etc.) as a result of a forskolin stimulus.
Identifier: GO:1904322
Parent terms: is a cellular response to lipid; is a cellular response to alcohol; is a cellular response to ketone; is a response to forskolin
Aspect: biological process
Evidence codes: IEA electronic annotation; ISS sequence or structural similarity

Genes annotated directly (1):
- CFTR (CF transmembrane conductance regulator): involved in, IEA; ISS

Genes annotated directly: involved in, IEA (6):
ADCY3, ADCY5, ADCY6, AHR, CREB1, SLC5A5
